trimethylamine monooxygenase activity
Homo sapiens, Gene Ontology annotations

Catalysis of the reaction: N,N,N-trimethylamine + NADPH + H+ + O2 = N,N,N-trimethylamine N-oxide + NADP+ + H2O.

Identifier: GO:0034899
Parent terms: is a oxidoreductase activity, acting on paired donors, with incorporation or reduction of molecular oxygen, NAD(P)H as one donor, and incorporation of one atom of oxygen
Aspect: molecular function
Evidence codes: EXP inferred from experiment; IEA electronic annotation; ISS sequence or structural similarity

Genes annotated directly (2):
- FMO3 (flavin containing dimethylaniline monoxygenase 3): enables, EXP PMID:9536088; EXP PMID:9776311; IEA
- FMO1 (flavin containing dimethylaniline monoxygenase 1): enables, IEA; ISS
